Organism: Homo sapiens
Source: Harmonizome dataset WikiPathways Pathways 2024
Set type: pathway
Association: protein-pathway associations from curated pathways
Measurement: association by literature curation

Genes (12):
AKT1, CMKLR1, EPHB2, FPR2, GRK1, LTB4R, MTOR, PDK1, PIK3CA, PIK3CB, PIK3CD, PIK3CG

Gene list: Resolvin E1 and resolvin D1 signaling decrease inflammation
Link: https://www.wikipathways.org/pathways/WP5191.html
